Organism: Mus musculus
Source: Gene Ontology annotations
Aspect: biological process
Further genes annotated only to more specific terms: 624
Evidence codes: IEA electronic annotation; ISO sequence orthology

Genes annotated directly (5):
- Cdh13 (cadherin 13): involved in, IEA; ISO
- Rab13 (RAB13, member RAS oncogene family): involved in, IEA
- Cnih2 (cornichon family AMPA receptor auxiliary protein 2): acts upstream of or within, ISO
- Rac1 (Rac family small GTPase 1): involved in, IEA; ISO
- Cnih3 (cornichon family AMPA receptor auxiliary protein 3): acts upstream of or within, ISO

GO term: localization within membrane
Any process in which a substance or cellular entity, such as a protein complex or organelle, is transported to, and/or maintained in, a specific location within a membrane.
Identifier: GO:0051668
Synonyms: establishment and maintenance of localization in membrane; establishment and maintenance of position in membrane; localisation within membrane; localization to membrane
Parent terms: is a cellular localization
Child terms with annotated genes: lipoprotein localization to membrane (1); nuclear pore localization (5); membrane raft localization (6); protein localization to membrane (381); establishment of protein localization to membrane (241); vesicle-mediated transport to the plasma membrane (165); receptor diffusion trapping (9); ganglioside GM1 transport to membrane (1)
